NFYA 21822215 ChIP-Seq K562 Human
Homo sapiens, Enrichr library ChEA 2022

Study: PMID:21822215
Set type: target genes near binding peaks of a transcription factor in ChIP experiments
Resource: https://maayanlab.cloud/chea3/

Genes (1578):
A1CF, AADACL3, AADACL4, ABCA4, ABCC2, ABCC9, ABCD3, ABI1, ABL2, ABTB2, ACADM, ACADS, ACAP3, ACBD3, ACBD6, ACER3, ACOT11, ACOT7, ACP6, ACTA1, ACTL8, ACTRT2, ADAM12, ADAM30, ADAMTS15,
ADAMTS20, ADAR, ADARB2, ADCY10, ADD3, ADK, ADO, ADORA3, ADRB1, AFAP1L2, AGAP4, AGBL4, AGL, AGMAT, AGRN, AGTRAP, AHDC1, AHNAK, AIM2, AJAP1, AK2, AK5, AKIRIN1, AKNAD1, AKR1A1,
AKR1C3, AKR1C4, AKR1E2, AKR7A2, AKR7A3, AKR7L, AKT3, ALDH18A1, ALDH4A1, ALG14, ALG6, ALKBH3, ALOX5AP, ALPL, ALX4, AMBRA1, AMIGO2, AMOTL1, AMPD3, AMY1C, AMY2A, ANGPTL1, ANGPTL3, ANGPTL5, ANGPTL7,
ANK3, ANKRD1, ANKRD13C, ANKRD26, ANKRD30A, ANO1, ANO2, ANO3, ANP32E, AP3M1, APBB1IP, APCS, APIP, APOA1, APOBEC4, ARHGAP12, ARHGAP21, ARHGAP22, ARHGAP29, ARHGEF10L, ARHGEF11, ARHGEF16, ARHGEF19, ARID1A, ARID4B,
ARID5B, ARL5B, ARMC3, ARTN, ASAH2, ASAP3, ASB17, ASPM, ASTN1, ATAD1, ATAD3A, ATAD3B, ATAD3C, ATF6, ATG4C, ATM, ATP13A2, ATP1A1, ATP1B1, ATP2B4, ATP6V1G3, ATP8B2, ATRNL1, AURKAIP1, B3GALNT2,
B3GALT2, B3GALT6, BAG3, BAMBI, BARHL2, BARX2, BATF3, BBS10, BCAR1, BCAR3, BCAS2, BCL10, BCL2L14, BCL9, BEND5, BEND7, BICD1, BIRC3, BLNK, BMP8A, BMP8B, BMPR1A, BMS1, BRDT, BSDC1,
BSND, BTAF1, BTBD10, BTBD19, BTBD8, BTF3L4, BTRC, C1QA, C1QB, C1QC, C1QL3, C1QTNF9B, C4BPA, C8A, C8B, CA6, CACHD1, CACNA1E, CACNB2, CALML3, CALML6, CAMK1D, CAMK1G, CAMK2N1, CAMTA1,
CAND1, CAP1, CAPN2, CAPN8, CAPN9, CAPRIN1, CAPZB, CASP12, CASP9, CASQ2, CASZ1, CATSPER4, CC2D1B, CCAR1, CCDC17, CCDC18, CCDC24, CCDC27, CCDC28B, CCDC30, CCDC34, CCDC83, CCND1, CCNL2, CCNY,
CD101, CD160, CD163, CD164L2, CD1D, CD2, CD247, CD34, CD44, CD48, CD52, CD53, CD55, CD58, CD5L, CD82, CDA, CDC14A, CDC42, CDC42BPA, CDC7, CDCA8, CDCP2, CDK1, CDK11A,
CDK11B, CDKN2C, CELA2A, CELA2B, CELA3A, CELA3B, CELF2, CELF3, CENPF, CENPL, CEP170, CEP350, CEPT1, CFAP144, CFH, CFHR3, CFHR5, CFL2, CHD1L, CHD5, CHI3L2, CHIA, CHRDL2, CHRM3, CHRM4,
CHRNA10, CHST1, CHST11, CITED4, CLCA1, CLCA4, CLCC1, CLCN6, CLCNKA, CLCNKB, CLDN19, CLIC4, CLNS1A, CLPB, CLSPN, CLSTN1, CMKLR1, CMPK1, CNIH3, CNKSR1, CNN3, CNNM2, CNR2, CNTN1, CNTN2,
COG2, COL11A1, COL13A1, COL16A1, COL24A1, COL4A1, COL4A2, COL8A2, COL9A2, COMMD3, CORT, CPEB3, CPNE8, CPT2, CR1, CR1L, CR2, CRADD, CRB1, CRCT1, CREB3L1, CREG1, CREM, CRNN, CROCC,
CRP, CRTAM, CRYZ, CSF1, CSF3R, CSMD2, CSTF2T, CTBP2, CTBS, CTH, CTNNA3, CTNNBIP1, CTNND1, CTRC, CTSE, CTTNBP2NL, CUBN, CUL2, CXCL12, CYB5R5, CYP17A1, CYP26A1, CYP26C1, CYP2C19, CYP2C9,
CYP2J2, CYP4A11, CYP4A22, CYP4B1, CYP4X1, CYP4Z1, DAB1, DAO, DBT, DBX1, DCAF6, DCD, DDAH1, DDI2, DDOST, DDR2, DDX10, DDX11, DDX20, DENND1B, DENND5A, DENND5B, DEPDC1, DFFA, DFFB,
DHCR24, DHCR7, DHDDS, DHRS3, DHX9, DICER1, DIO1, DIO2, DIP2C, DIRAS3, DISC1, DISP1, DKK1, DLG5, DLGAP3, DMAP1, DMBX1, DMRTA2, DMRTB1, DNAH14, DNAJB12, DNAJC1, DNAJC11, DNAJC12, DNAJC16,
DNAJC6, DNAJC8, DNALI1, DNASE2B, DNM1L, DNM3, DOCK1, DOCK7, DPH5, DPT, DPYD, DPYSL4, DR1, DRAM2, DRC8, DSCAML1, DTL, DUSP10, DUSP5, DUSP6, DVL1, E2F2, E2F8, EBF3, EBNA1BP2,
ECE1, ECHDC2, ECHDC3, EDEM3, EDN2, EED, EEIG2, EFHD2, EGLN1, EGR2, EHF, EIF2B3, EIF3I, EIF3M, EIF4G3, ELAVL4, ELF3, ELP4, ENAH, ENO1, ENTPD1, EPB41, EPHA10, EPHA2, EPHA8,
EPHB2, EPHX4, EPS15, EPS8L3, ERI3, ERRFI1, ESPN, ESRRG, ETS1, ETV3, ETV6, EVI5, EXO1, EXOC6, EXOSC10, EXT2, EXTL1, EXTL2, EYA3, F3, F5, FAAH, FABP3, FAF1, FAM107B,
FAM111B, FAM131C, FAM13C, FAM151A, FAM163A, FAM168A, FAM171A1, FAM177B, FAM181B, FAM20B, FAM25C, FAM43B, FAM76A, FAM76B, FAM78B, FANK1, FAR2, FARP1, FASLG, FAT3, FBLIM1, FBXO2, FBXO28, FBXO42, FBXO44,
FBXO6, FCAMR, FCER1A, FCGR1A, FCGR2A, FCHSD2, FCRL3, FCRL4, FCRL5, FGD4, FGFR2, FGGY, FGR, FH, FHAD1, FIGNL2, FLG, FLT1, FLVCR1, FMN2, FMO1, FMO3, FMOD, FNBP1L, FNDC5,
FOXD2, FOXD3, FOXE3, FOXI2, FOXJ3, FRMD4A, FRMPD2, FRRS1, FTH1, FUBP1, FUCA1, G2E3, GAB2, GABRD, GAD2, GADD45A, GAL, GALE, GALK2, GALNT2, GAS2, GATA3, GATAD2B, GBP1, GBP2,
GBP4, GBP5, GBP6, GCH1, GCLM, GDAP2, GDI2, GDPD4, GFI1, GHITM, GIPC2, GJA4, GJA5, GJA8, GJA9, GJB3, GJB5, GJD4, GLIS1, GLMN, GLRX3, GLUL, GMEB1, GNB1, GNG12,
GNG2, GNG4, GNG5, GNL2, GOLGA7B, GOLT1A, GON4L, GORAB, GPA33, GPATCH2, GPATCH3, GPBP1L1, GPHRA, GPN2, GPR137B, GPR153, GPR157, GPR158, GPR161, GPR25, GPR26, GPR3, GPR37L1, GPR52, GPR88,
GREM2, GRHL3, GRIA4, GRIK3, GRIK4, GRIP1, GSG1L, GTF2B, GUCA2A, GUCA2B, GUCY1A2, H6PD, HABP2, HAO2, HCRTR1, HDAC1, HECTD2, HELB, HELLS, HERC4, HES2, HES3, HES4, HES5, HEYL,
HFM1, HHAT, HHEX, HHIPL2, HIF1AN, HIPK3, HIVEP3, HLX, HMCN1, HMGB4, HMGCL, HMGN2, HNRNPR, HOOK1, HP1BP3, HPCAL4, HPS1, HRNR, HS2ST1, HSD17B12, HSD17B7, HSD3B1, HSD3B2, HSPA12A, HSPB7,
HSPB8, HSPG2, HTATIP2, HTR1D, HTR6, HTR7, HYI, ICMT, ID3, IER5, IFFO2, IFI44, IFI44L, IFI6, IGFN1, IGSF21, IGSF3, IKBKE, IL12RB2, IL22RA1, IL23R, IL6R, INPP5A, INPP5B, INPP5F,
INSL5, INTS4, INTS7, IPMK, IPO8, IRF2BP2, ISG15, ITGA8, ITGB1, ITGB3BP, ITIH5, ITLN1, ITPKB, ITPR2, IVNS1ABP, JAK1, JUN, KANK4, KCNA10, KCNA2, KCNA3, KCNA4, KCNAB2, KCNC1, KCNC2,
KCNC4, KCND3, KCNH1, KCNJ8, KCNK1, KCNK2, KCNMA1, KCNN3, KCNQ1, KCNQ4, KCNT2, KCTD3, KDM1A, KDM2B, KDM4A, KDM5B, KHDRBS1, KIAA0040, KIAA0319L, KIAA1614, KIAA2013, KIF14, KIF17, KIF1B, KIF20B,
KIF21B, KIF26B, KIF2C, KIF5B, KIFAP3, KIRREL3, KLF17, KLF6, KLHDC7A, KLHL17, KLHL21, KLHL27, KPNA6, KRTAP5-11, L1TD1, LAMC1, LAMC2, LAPTM5, LARP4B, LBR, LCE5A, LCK, LCOR, LDLRAD1, LDLRAD2,
LDLRAD3, LDLRAP1, LELP1, LEPROT, LGI1, LGR6, LHPP, LHX4, LHX8, LIN28A, LINGO1, LMO1, LMO2, LMO4, LMX1A, LPAR3, LPGAT1, LRIG2, LRIG3, LRP5, LRP8, LRRC18, LRRC32, LRRC39, LRRC40,
LRRC41, LRRC42, LRRC47, LRRC52, LRRC55, LRRC7, LRRC8B, LRRC8C, LRRC8D, LRRIQ3, LRRK2, LRRN2, LRRTM3, LSM10, LUZP1, LY9, LYPLA2, LYPLAL1, LYZL1, LYZL2, LZIC, MACF1, MAD2L2, MAEL, MAGI3,
MAGOH, MAN1A2, MAN1C1, MANEAL, MAP1LC3C, MAP3K6, MAP3K8, MAP7D1, MAPK8, MAPKAPK2, MARCKSL1, MARK1, MASP2, MAST2, MATN1, MBIP, MCOLN2, MDM4, ME3, MEAF6, MECR, MED18, MEGF6, MFAP2, MFN2,
MFSD2A, MGMT, MIA3, MIB2, MICAL2, MIER1, MIIP, MINPP1, MKI67, MKNK1, MKX, MLLT10, MMEL1, MMP23B, MMRN2, MNDA, MORN1, MPL, MPP7, MPZL1, MRC2, MRGPRE, MRPL20, MRPL37, MRTO4,
MSH4, MSRB2, MSTO1, MTF1, MTF2, MTHFR, MTMR2, MTNR1B, MTOR, MTPAP, MTR, MUC15, MUC2, MUC5B, MUC6, MUL1, MUTYH, MXI1, MXRA8, MYBPHL, MYEOV, MYO3A, MYOC, MYOF, MYOM3,
MYSM1, NADK, NARS2, NAT10, NAV1, NBL1, NBPF1, NBPF10, NBPF14, NBPF15, NBPF3, NBPF4, NBPF6, NBPF9, NCAM1, NCF2, NDUFA12, NDUFS5, NEBL, NECAP2, NEGR1, NEK2, NEK7, NELL2, NENF,
NEUROG3, NEXN, NFASC, NFIA, NFYC, NGF, NHLH2, NHLRC2, NHSL3, NID1, NINJ2, NIPAL3, NKAIN1, NKX6-2, NME7, NMNAT1, NMNAT2, NMT2, NOC2L, NOC3L, NOG, NOL9, NOS1, NOTCH2, NPHP4,
NPHS2, NPL, NPPA, NPPB, NR5A2, NRBF2, NRG3, NSL1, NSUN4, NSUN6, NT5C1A, NT5C2, NT5DC3, NTN4, NTNG1, NTS, NUDC, NUDT5, NUF2, NUP210L, OAT, OBSCN, ODF2L, OIT3, OLFM3,
OLFML2B, OLFML3, OMA1, OPRD1, OPTC, OR10J1, OR10J5, OR10R2, OR10Z1, OR4A15, OR4A5, OR4F3, OR4F5, OR5AK2, OR5AN1, OR9G4, OR9Q1, OSBPL9, OSCP1, OTUD3, OTUD7B, PABPC4, PACS1, PADI1, PADI2,
PADI3, PADI4, PADI6, PAFAH2, PAH, PAK1, PALMD, PANK4, PAPPA2, PAPSS2, PAQR7, PARD3, PARK7, PARP1, PARVA, PAX2, PAX7, PBX1, PCBD1, PCDH15, PCGF5, PCSK9, PDE3B, PDE4B, PDE4DIP,
PDGFD, PDHX, PDIK1L, PDLIM1, PDPN, PDSS1, PDZD8, PDZK1IP1, PEF1, PELI2, PER3, PEX10, PEX14, PFKFB3, PFKP, PGBD5, PGD, PGM1, PHACTR4, PHC2, PHF13, PHF21A, PHGDH, PHTF1, PHYHIPL,
PICALM, PIGC, PIGK, PIGM, PIGV, PIK3AP1, PIK3C2G, PIK3CD, PIK3R3, PINK1, PIP4K2A, PITRM1, PIWIL4, PKN2, PKP1, PLA2G2A, PLA2G2C, PLA2G2D, PLA2G2E, PLA2G2F, PLA2G4A, PLA2G5, PLCE1, PLCH2, PLD5,
PLEKHA6, PLEKHG5, PLEKHM2, PLEKHN1, PLEKHO1, PLOD1, PLXDC2, PLXNA2, PLXNC1, PMVK, PNRC2, PODN, POGK, POLL, POU2F1, POU3F1, POU4F1, PPCS, PPFIBP1, PPFIBP2, PPIAL4C, PPIAL4D, PPIAL4E, PPIAL4G, PPIE,
PPIH, PPP1R12A, PPP1R12B, PPP1R8, PPP2R2D, PPP2R5A, PPT1, PRAMEF1, PRAMEF10, PRAMEF12, PRAMEF14, PRAMEF15, PRAMEF17, PRAMEF19, PRAMEF2, PRAMEF20, PRB2, PRCP, PRDM16, PRDM2, PRDX1, PRDX6, PRELP, PRF1, PRG4,
PRKAA2, PRKAB2, PRKACB, PRKCQ, PRKCZ, PRKD1, PRKG1, PRLHR, PRMT6, PROX1, PRPF18, PRPF38A, PRRX1, PRSS23, PRSS38, PRTFDC1, PSEN2, PSMB2, PTAFR, PTBP2, PTCH2, PTER, PTGER3, PTGFR, PTGFRN,
PTGS2, PTP4A2, PTPN14, PTPRB, PTPRC, PTPRF, PTPRJ, PTPRU, PUM1, PUSL1, PYHIN1, QSOX1, RAB11FIP2, RAB18, RAB38, RAB3B, RAB3GAP2, RAB42, RAB4A, RABGAP1L, RABGGTB, RAD54L, RALGPS2, RAP1A, RAP1GAP,
RASAL2, RASSF10, RASSF5, RAVER2, RBBP4, RBM15, RBM34, RBMXL1, RBMXL2, RBP7, RC3H1, RCAN3, RCC1, RCC2, RCN1, RCOR3, RCSD1, RD3, REEP3, RELT, RER1, RERE, RET, RGS1, RGS10,
RGS13, RGS18, RGS2, RGS21, RGS4, RGS5, RGS7, RGS8, RGSL1, RHBDL2, RHCE, RHD, RHOBTB1, RHOU, RIMKLA, RIMS3, RLF, RNASEL, RNF11, RNF115, RNF186, RNF19B, RNF2, RNF207, RNF220,
ROR1, RPA2, RPAP2, RPE65, RPF1, RPL11, RPL22, RPRD2, RPS24, RPS27, RPS6KA1, RPS6KC1, RPS8, RPTN, RRAGC, RRAS2, RRM1, RRP15, RRP8, RSF1, RSPO1, RSU1, RTKN2, RUMY1, RUMY2,
RUMY4, RUNX3, RWDD3, RXFP2, RXRG, RYR2, S100A16, S100PBP, S1PR1, SAMD11, SAMD13, SASS6, SCCPDH, SCMH1, SCN8A, SCNN1D, SCP2, SCYL3, SDC3, SDCCAG8, SDF4, SDHB, SEC16B, SEC22B, SEPHS1,
SERBP1, SERINC2, SERTAD4, SESN2, SESN3, SF3A3, SFMBT2, SFN, SFPQ, SGIP1, SGMS1, SH2D5, SH3BGRL3, SH3GLB1, SH3PXD2A, SHANK2, SHE, SIKE1, SIPA1L2, SIRT1, SKI, SLAMF1, SLAMF6, SLC16A1, SLC16A12,
SLC16A9, SLC17A6, SLC19A2, SLC1A2, SLC1A7, SLC22A11, SLC22A15, SLC22A9, SLC25A24, SLC25A33, SLC25A34, SLC26A9, SLC27A3, SLC29A3, SLC2A1, SLC2A5, SLC2A7, SLC30A1, SLC30A10, SLC30A2, SLC30A7, SLC35A3, SLC35D1, SLC35F3, SLC37A2,
SLC38A2, SLC38A4, SLC39A12, SLC44A3, SLC44A5, SLC45A1, SLC45A3, SLC4A8, SLC5A12, SLC5A9, SLC6A15, SLC6A5, SLC6A9, SLC9A1, SLCO1A2, SLCO1B1, SLCO2B1, SLFNL1, SLIT1, SMAP2, SMG7, SMNDC1, SMPDL3B, SMYD2, SMYD3,
SNAPC1, SNIP1, SNRNP40, SNRPE, SNX27, SNX7, SOAT1, SORBS1, SORCS1, SORL1, SORT1, SOX5, SOX6, SPAG17, SPAG6, SPATA17, SPATA19, SPATA21, SPATA6, SPEN, SPOCD1, SPON1, SPSB1, SPTA1, SRGAP2,
SRM, SRP9, SRRM1, SRRM4, SSBP3, SSU72, SSX2IP, ST3GAL3, ST6GALNAC3, ST6GALNAC5, ST7L, ST8SIA6, STAB2, STAM, STIL, STIM1, STK40, STMN1, STX12, STX6, STXBP3, SUSD4, SVIL, SVIP, SWAP70,
SYCP1, SYDE2, SYF2, SYNC, SYT1, SYT13, SYT14, SYT2, SYT6, SYT9, SYTL1, TACSTD2, TAF12, TAF3, TAL1, TARDBP, TARS2, TAS1R1, TAS1R2, TAS1R3, TBC1D12, TBX15, TBX19, TBX3, TCEA3,
TCERG1L, TDRD5, TEAD1, TEKT2, TESK2, TET1, TFAP2E, TFB2M, TGFB2, TGFBR3, THAP3, THEM4, THNSL1, THRAP3, TIE1, TINAGL1, TLR5, TM2D1, TMCC3, TMCO1, TMCO2, TMCO4, TMED5, TMEM125, TMEM200B,
TMEM201, TMEM222, TMEM26, TMEM278, TMEM39B, TMEM50A, TMEM51, TMEM52, TMEM53, TMEM54, TMEM61, TMEM69, TMEM72, TMEM82, TMPRSS5, TMTC3, TNFRSF14, TNFRSF18, TNFRSF1B, TNFRSF25, TNFRSF4, TNFRSF8, TNFRSF9, TNFSF18, TNFSF4,
TNN, TNNI3K, TNNT2, TNR, TOR1AIP2, TP53BP2, TP53I11, TP73, TPCN2, TPR, TPRG1L, TRAF3IP3, TRAF6, TRAPPC3, TRIM11, TRIM33, TRIM44, TRIM45, TRIM48, TRIM62, TRIM63, TRIM67, TRIT1, TRNAU1AP, TRNP1,
TRPC6, TRUB1, TSEN15, TSHB, TSLIG1, TSPAN1, TSPAN18, TSPAN2, TSPAN8, TSPAN9, TSSK3, TTC12, TTC39A, TTC4, TTLL10, TTLL7, TXLNA, UBASH3B, UBE2J2, UBE2T, UBE2U, UBE4B, UBIAD1, UBL4B, UBR4,
UBXN10, UBXN11, UCHL5, UCK2, UCN3, UNC5B, UNC93B1, UPF2, UQCRH, UQCRHL, URB2, UROD, USH2A, USP1, USP24, USP33, USP47, USP48, USP6NL, UTS2, VAMP3, VAMP4, VANGL1, VANGL2, VAV3,
VCAM1, VIM, VPS13D, VPS45, VTCN1, VWA1, VWA5B1, WAC, WARS2, WASF2, WDFY4, WDR11, WDR26, WDR3, WDR47, WDR64, WDTC1, WIF1, WLS, WNT11, WNT2B, WNT4, WNT9A, WT1, XCL1,
XCL2, XKR8, XPNPEP1, XPR1, YBX1, YIPF1, YRDC, YTHDF2, ZBED5, ZBTB17, ZBTB40, ZBTB48, ZBTB8A, ZBTB8B, ZC3H12A, ZCCHC17, ZDHHC18, ZEB1, ZFYVE9, ZMIZ1, ZMPSTE24, ZMYM1, ZMYM4, ZMYM6, ZMYND11,
ZMYND12, ZNF195, ZNF281, ZNF32, ZNF326, ZNF33B, ZNF362, ZNF365, ZNF436, ZNF438, ZNF503, ZNF593, ZNF644, ZNF648, ZNF678, ZNF683, ZNF684, ZNF691, ZNF697, ZNHIT6, ZP4, ZRANB2, ZSCAN20, ZSWIM5, ZWINT,
ZYG11A, ZYG11B, ZZZ3
